microRNA set: GO0004127 cytidylate kinase activity
Species: Homo sapiens
Database: miEAA, miRWalk GO mature

microRNAs (10):
- hsa-miR-10a-5p
- hsa-miR-16-5p
- hsa-miR-192-5p
- hsa-miR-215-5p
- hsa-miR-26b-5p
- hsa-miR-335-5p
- hsa-miR-34a-5p
- hsa-miR-374b-5p
- hsa-miR-484
- hsa-miR-590-3p
